testicular lymphoma
Rattus norvegicus, Alliance of Genome Resources disease annotations

Identifier: DOID:12253
Synonyms: lymphoma of the testis; malignant lymphoma of testis
Parent terms: is a lymphoma; is a testicular cancer
Evidence codes: IEA electronic annotation

Associated genes (1):
- Myd88 (MYD88, innate immune signal transduction adaptor): implicated via orthology, IEA based on MYD88 (Hsa)
